Organism: Homo sapiens
Source: miEAA, GO Annotations indirect mature

microRNAs (18):
hsa-let-7b-5p, hsa-miR-1236-3p, hsa-miR-133b, hsa-miR-149-5p, hsa-miR-15b-5p, hsa-miR-193b-3p, hsa-miR-20a-5p, hsa-miR-216b-5p, hsa-miR-218-5p, hsa-miR-22-3p, hsa-miR-328-3p, hsa-miR-331-3p, hsa-miR-520f-5p, hsa-miR-548c-3p, hsa-miR-618, hsa-miR-6515-3p, hsa-miR-6847-3p, hsa-miR-767-3p

microRNA set: cytoplasmic side of nuclear pore (GO:1990876)
